# Brain - Putamen (Basal Ganglia) Male 20-29

Organism: Homo sapiens
Source: Enrichr library GTEx Tissues V8 2023
Set type: genes expressed above or below average in a tissue or tissue sample
Resource: https://gtexportal.org/home/

Up-regulated or higher (100):
- PCP4L1 (Purkinje cell protein 4 like 1)
- SLC35D3 (solute carrier family 35 member D3)
- EYA1 (EYA transcriptional coactivator and phosphatase 1)
- CHRM4 (cholinergic receptor muscarinic 4)
- FBXL16 (F-box and leucine rich repeat protein 16)
- HCN2 (hyperpolarization activated cyclic nucleotide gated potassium and sodium channel 2)
- DRD2 (dopamine receptor D2)
- GPR52 (G protein-coupled receptor 52)
- LRRC10B (leucine rich repeat containing 10B)
- KCNAB1 (potassium voltage-gated channel subfamily A regulatory beta subunit 1)
- PENK (proenkephalin)
- TAC1 (tachykinin precursor 1)
- GSG1L (GSG1 like)
- ANKRD34B (ankyrin repeat domain 34B)
- PDE1B (phosphodiesterase 1B)
- SCN4B (sodium voltage-gated channel beta subunit 4)
- TMEFF1 (transmembrane protein with EGF like and two follistatin like domains 1)
- CACNG4 (calcium voltage-gated channel auxiliary subunit gamma 4)
- PLCB1 (phospholipase C beta 1)
- DRD1 (dopamine receptor D1)
- KLF16 (KLF transcription factor 16)
- GPR139 (G protein-coupled receptor 139)
- CACNA2D3 (calcium voltage-gated channel auxiliary subunit alpha2delta 3)
- ADORA2A (adenosine A2a receptor)
- CYP46A1 (cytochrome P450 family 46 subfamily A member 1)
- DLGAP3 (DLG associated protein 3)
- KCNH4 (potassium voltage-gated channel subfamily H member 4)
- CTXN1 (cortexin 1)
- JAKMIP1 (janus kinase and microtubule interacting protein 1)
- LINGO3 (leucine rich repeat and Ig domain containing 3)
- KCTD17 (potassium channel tetramerization domain containing 17)
- HTR6 (5-hydroxytryptamine receptor 6)
- EPHX4 (epoxide hydrolase 4)
- CENPVL2 (centromere protein V like 2)
- DLX6 (distal-less homeobox 6)
- GRM3 (glutamate metabotropic receptor 3)
- HRH3 (histamine receptor H3)
- KCNF1 (potassium voltage-gated channel modifier subfamily F member 1)
- RGS8 (regulator of G protein signaling 8)
- ONECUT2 (one cut homeobox 2)
- NRGN (neurogranin)
- RIPPLY3 (ripply transcriptional repressor 3)
- RGS9 (regulator of G protein signaling 9)
- PPP1R16B (protein phosphatase 1 regulatory subunit 16B)
- ST8SIA3 (ST8 alpha-N-acetyl-neuraminide alpha-2,8-sialyltransferase 3)
- SMPD3 (sphingomyelin phosphodiesterase 3)
- PTPN5 (protein tyrosine phosphatase non-receptor type 5)
- ANO3 (anoctamin 3)
- NGEF (neuronal guanine nucleotide exchange factor)
- SLC32A1 (solute carrier family 32 member 1)
- AMBN (ameloblastin)
- HS3ST5 (heparan sulfate-glucosamine 3-sulfotransferase 5)
- RASD2 (RASD family member 2)
- EFR3B (EFR3 homolog B)
- DACT2 (dishevelled binding antagonist of beta catenin 2)
- PPP3CA (protein phosphatase 3 catalytic subunit alpha)
- SOWAHA (sosondowah ankyrin repeat domain family member A)
- PRMT8 (protein arginine methyltransferase 8)
- SLC25A23 (solute carrier family 25 member 23)
- RAB40B (RAB40B, member RAS oncogene family)
- GNAL (G protein subunit alpha L)
- SPOCK3 (SPARC (osteonectin), cwcv and kazal like domains proteoglycan 3)
- LRP3 (LDL receptor related protein 3)
- PCP4 (Purkinje cell protein 4)
- ENTPD3 (ectonucleoside triphosphate diphosphohydrolase 3)
- OTOF (otoferlin)
- SPEF1 (sperm flagellar and cilia associated 1)
- ARPP21 (cAMP regulated phosphoprotein 21)
- NCDN (neurochondrin)
- TESC (tescalcin)
- GPR6 (G protein-coupled receptor 6)
- CDK5R2 (cyclin dependent kinase 5 regulatory subunit 2)
- PPP1R1B (protein phosphatase 1 regulatory inhibitor subunit 1B)
- PRKCB (protein kinase C beta)
- BCR (BCR activator of RhoGEF and GTPase)
- LHFPL3 (LHFPL tetraspan subfamily member 3)
- GPR27 (G protein-coupled receptor 27)
- TMEM158 (transmembrane protein 158)
- PDE10A (phosphodiesterase 10A)
- PHACTR1 (phosphatase and actin regulator 1)
- RXRG (retinoid X receptor gamma)
- LRTM2 (leucine rich repeat transmembrane protein 2)
- DGKB (diacylglycerol kinase beta)
- CACNG5 (calcium voltage-gated channel auxiliary subunit gamma 5)
- GPR88 (G protein-coupled receptor 88)
- RGS14 (regulator of G protein signaling 14)
- GNG7 (G protein subunit gamma 7)
- ROBO2 (roundabout guidance receptor 2)
- KCNQ3 (potassium voltage-gated channel subfamily Q member 3)
- ITPKA (inositol-trisphosphate 3-kinase A)
- CPLX1 (complexin 1)
- RGS7BP (regulator of G protein signaling 7 binding protein)
- HAGHL (hydroxyacylglutathione hydrolase like)
- SYNDIG1L (synapse differentiation inducing 1 like)
- ACTR3B (actin related protein 3B)
- KCNK10 (potassium two pore domain channel subfamily K member 10)
- NETO1 (neuropilin and tolloid like 1)
- SP9 (Sp9 transcription factor)
- ARPP19 (cAMP regulated phosphoprotein 19)
- HPCA (hippocalcin)
